HP_WRITER_S_CRAMP
Homo sapiens, MSigDB 2026.2.Hs, Human Phenotype Ontology

Writer's cramp. A focal dystonia of the fingers, hand, and/or forearm that appears when the affected person attempts to do a task that requires fine motor movements such as writing or playing a musical instrument. [https://orcid.org/0000-0002-0736-9199]

Exact source: HP:0002356

Members (24):
- AOPEP (aminopeptidase O (putative))
- ATP5F1B (ATP synthase F1 subunit beta)
- CASR (calcium sensing receptor)
- CHD8 (chromodomain helicase DNA binding protein 8)
- CIZ1 (CDKN1A interacting zinc finger protein 1)
- COL6A3 (collagen type VI alpha 3 chain)
- DRD2 (dopamine receptor D2)
- FTL (ferritin light chain)
- GCH1 (GTP cyclohydrolase 1)
- GNA11 (G protein subunit alpha 11)
- HINT1 (histidine triad nucleotide binding protein 1)
- KCNA1 (potassium voltage-gated channel subfamily A member 1)
- KCNJ10 (potassium inwardly rectifying channel subfamily J member 10)
- KCNN2 (potassium calcium-activated channel subfamily N member 2)
- KCTD17 (potassium channel tetramerization domain containing 17)
- PLP1 (proteolipid protein 1)
- PRRT2 (proline rich transmembrane protein 2)
- RAB3A (RAB3A, member RAS oncogene family)
- SGCE (sarcoglycan epsilon)
- TBC1D24 (TBC1 domain family member 24)
- TBP (TATA-box binding protein)
- THAP1 (THAP domain containing 1)
- TOR1A (torsin family 1 member A)
- VPS16 (VPS16 core subunit of CORVET and HOPS complexes)
